Organism: Drosophila melanogaster
Source: Alliance of Genome Resources disease annotations
Evidence codes: IEA electronic annotation

Associated genes (1):
- Pde11 (Phosphodiesterase 11): implicated via orthology, IEA based on PDE11A (Hsa)

Disease: primary pigmented nodular adrenocortical disease 2
A primary pigmented nodular adrenocortical disease that has material basis in heterozygous mutation in the PDE11A gene on chromosome 2q31.2.
Identifier: DOID:0070547
Synonyms: adrenal Cushing syndrome, due to PPNAD2; Pigmented Micronodular Adrenocortical Disease, Primary, 2; PPNAD2
Parent terms: is a autosomal dominant disease; is a primary pigmented nodular adrenocortical disease
